microRNA set: Colorectal cancer
Species: Homo sapiens
Database: miEAA, miRPathDB KEGG mature

microRNAs (132):
- hsa-miR-4512
- hsa-miR-34b-5p
- hsa-miR-378b
- hsa-miR-3648
- hsa-miR-195-5p
- hsa-miR-2861
- hsa-miR-494-3p
- hsa-miR-142-5p
- hsa-miR-20a-5p
- hsa-miR-7849-3p
- hsa-miR-409-3p
- hsa-miR-138-5p
- hsa-miR-6816-3p
- hsa-miR-1185-2-3p
- hsa-miR-15a-5p
- hsa-miR-203a-3p
- hsa-miR-96-5p
- hsa-miR-4524b-5p
- hsa-miR-885-5p
- hsa-miR-6891-3p
- hsa-miR-150-3p
- hsa-miR-452-5p
- hsa-miR-451a
- hsa-miR-143-3p
- hsa-miR-425-5p
- hsa-miR-26a-1-3p
- hsa-let-7a-3p
- hsa-miR-4643
- hsa-miR-487b-3p
- hsa-miR-450a-2-3p
- hsa-miR-135b-5p
- hsa-miR-622
- hsa-miR-29b-1-5p
- hsa-miR-19a-3p
- hsa-miR-6824-3p
- hsa-miR-200c-3p
- hsa-miR-365a-3p
- hsa-miR-106a-5p
- hsa-miR-4720-3p
- hsa-miR-378i
- hsa-let-7b-3p
- hsa-miR-200a-3p
- hsa-miR-34b-3p
- hsa-miR-101-3p
- hsa-miR-106b-5p
- hsa-miR-449a
- hsa-miR-8083
- hsa-miR-181a-5p
- hsa-miR-29a-3p
- hsa-miR-429
- hsa-miR-891b
- hsa-miR-422a
- hsa-miR-374a-3p
- hsa-miR-378a-3p
- hsa-miR-6072
- hsa-miR-378f
- hsa-miR-503-5p
- hsa-miR-4524a-5p
- hsa-miR-16-1-3p
- hsa-miR-424-5p
- hsa-miR-708-5p
- hsa-miR-590-5p
- hsa-miR-184
- hsa-miR-668-3p
- hsa-miR-151a-5p
- hsa-miR-448
- hsa-miR-146a-5p
- hsa-miR-1246
- hsa-miR-574-3p
- hsa-miR-378h
- hsa-miR-126-3p
- hsa-miR-199a-5p
- hsa-miR-892b
- hsa-miR-135a-5p
- hsa-miR-196b-5p
- hsa-miR-4783-5p
- hsa-miR-5089-3p
- hsa-miR-497-5p
- hsa-miR-663a
- hsa-miR-378d
- hsa-miR-30c-5p
- hsa-miR-4677-3p
- hsa-let-7f-2-3p
- hsa-miR-7-5p
- hsa-miR-3661
- hsa-miR-206
- hsa-miR-148a-3p
- hsa-miR-34c-3p
- hsa-miR-330-5p
- hsa-miR-21-5p
- hsa-miR-29c-3p
- hsa-miR-193b-3p
- hsa-miR-208b-3p
- hsa-miR-193a-3p
- hsa-miR-224-5p
- hsa-miR-5572
- hsa-miR-214-3p
- hsa-miR-200b-3p
- hsa-miR-16-5p
- hsa-miR-34c-5p
- hsa-miR-155-5p
- hsa-miR-490-5p
- hsa-miR-5590-3p
- hsa-miR-27a-3p
- hsa-let-7g-5p
- hsa-miR-582-5p
- hsa-miR-18a-5p
- hsa-miR-125b-5p
- hsa-miR-33b-5p
- hsa-miR-323a-3p
- hsa-miR-34a-5p
- hsa-miR-1185-1-3p
- hsa-miR-300
- hsa-miR-4789-5p
- hsa-miR-221-3p
- hsa-miR-550a-3p
- hsa-miR-30a-5p
- hsa-miR-139-5p
- hsa-miR-17-5p
- hsa-miR-378e
- hsa-miR-145-5p
- hsa-miR-326
- hsa-miR-34a-3p
- hsa-miR-125a-5p
- hsa-miR-888-5p
- hsa-miR-211-5p
- hsa-miR-33a-3p
- hsa-miR-15b-5p
- hsa-miR-93-5p
- hsa-miR-130a-3p
- hsa-miR-6764-3p
- hsa-miR-29b-3p
